Phocoena sinus: curated Gene Ontology annotations
Source: UniProt-GOA
Evidence codes: ISS sequence or structural similarity

mitochondrial inner membrane (cellular component, GO:0005743)
- MT-CYB (Cytochrome b): located in, ISS
